Organism: Mus musculus
Source: Enrichr library ChEA 2022
Set type: target genes near binding peaks of a transcription factor in ChIP experiments
Resource: https://maayanlab.cloud/chea3/

Genes (1446):
Abcb6, Abcc1, Abhd13, Abhd4, Abi1, Acads, Acap2, Ackr5, Acot1, Acsl6, Acta1, Actg1, Actl9, Adam11, Adam12, Adam30, Adamts18, Adamts1, Adamts5, Adamts7, Adamtsl2, Adamtsl5, Adap1, Adat1, Adcy3, Adcy7,
Adi1, Adora1, Adora2b, Adprh, Afap1l2, Afg3l2, Agbl5, Agl, Agmat, Agpat2, Agpat4, Agpat5, Agrn, Ahnak, Prg3, Akt2, Aldh1a3, Alg3, Alkbh3, Amh, Amhr2, Angptl4, Ankdd1b, Ankrd11, Ankrd23,
Ankrd34b, Ankrd53, Ankzf1, Ano6, Antxr1, Anxa11, Anxa8, Anxa9, Aoc3, Ap1g2, Ap4s1, Apbb1, Apc2, Apeh, Apold1, App, Appl1, Aqp5, Arg2, Arhgap23, Arhgap31, Arhgef1, Arid1b, Arid5b, Armc6,
Arpc4, Asap1, Ascl4, Aspa, Atf7ip, Atg16l1, Atg2a, Atg4d, Atl3, Atp10a, Atp13a1, Atp13a3, Atp1b2, Atp2c1, Atp6v0a4, Atp6v1a, Atp6v1b2, Atp7b, Atp8b3, Atp9a, Atxn2, Atxn7l3, Avpr1a, Avpr1b, B3gnt2,
B3gnt5, Bach1, Bag5, Baiap2, Baiap2l1, Barx2, Bbc3, Bbx, Bcar3, Bcl9l, Bco2, Bet1, Bhmt2, Bin1, Birc3, Birc7, Blmh, Bmp8a, Boc, Bola1, Bpnt1, Brdt, Btbd17, Btbd7, Btn1a1,
Btn2a2, Bysl, Bzw1, C1d, C1ql4, C2, C2cd2l, C3ar1, C5ar1, C8a, Cacna1a, Cacna1d, Cacna1i, Cacna2d2, Cacnb1, Cacng8, Calml3, Calr, Capza1, Carm1, Casp12, Casp14, Cbr1, Cc2d2a, Ccdc125,
Ccdc136, Ccdc14, Ccdc142, Ccdc43, Ccdc54, Ccdc57, Ccdc69, Ccdc85b, Ccdc90b, Ccdc92, Ccnl2, Ccnyl1, Ccr6, Ccr8, Ccrl2, Cct5, Cd160, Cd2ap, Cd300ld, Cd302, Cd40, Cd44, Cd47, Cd70, Cd79a,
Cd82, Cda, Cdc16, Cdc20, Cdc37, Cdc42se1, Cdc5l, Cdca8, Cdh13, Cdh22, Cdk14, Cdk3, Cdk5rap3, Cdk9, Cebpd, Cebpg, Cela2a, Celf5, Cenph, Cenpn, Cenpo, Cep120, Cep97, Cer1, Cerkl,
Cfap184, Cfl1, Chac1, Chaf1a, Chchd10, Chchd3, Chd2, Chmp7, Chrm1, Chrna7, Chrnb2, Chrnd, Cimap1d, Cimip2b, Cks1b, Clcn7, Clec10a, Clec12b, Clec16a, Clec3a, Clec7a, Clrn1, Clstn3, Cmklr1, Cmtm6,
Cmtm7, Cndp2, Cnot10, Cnpy2, Cnpy3, Cnrip1, Cntd1, Cntnap4, Col1a2, Col25a1, Coq5, Corin, Coro7, Cox17, Cox4i2, Cpm, Cpsf4l, Cpsf7, Creb3, Creb3l3, Creld2, Crem, Crisp2, Crispld2, Crnkl1,
Crot, Crygn, Crym, Cryzl1, Csf1, Csrnp1, Csrp2, Cst11, Scp2, Ctdspl, Ctnna3, Ctnnbip1, Ctnnbl1, Cubn, Cuedc1, Cul3, Cul4a, Cul9, Cux1, Cux2, Cx3cr1, Cxadr, Cxcl12, Cxcr5, Cxcr6,
Cyb5d2, Cyp11b1, Cyp2w1, Cyth4, Dab2ip, Dagla, Daglb, Dbn1, Dbr1, Dcbld2, Dchs1, Dctn1, Ddi2, Ddo, Ddost, Ddr1, Ddx31, Ddx41, Ddx50, Ddx52, Dgka, Dguok, Dhrs7, Dhx16, Dlat,
Dap3, Dlgap4, Dll3, Dlx2, Dmc1, Dmtf1, Dmwd, Dnaja3, Dnajc10, Dnmt1, Dnpep, Dock10, Dock7, Dok7, Donson, Gpt, Dpm2, Dpp7, Dpy19l2, Drap1, Dsg2, Dtna, Dus1l, Dus3l, Dusp11,
Dusp16, Dusp4, Dusp5, Dvl1, Dvl2, Dvl3, Dyrk1b, Dzip3, E2f4, Rho, Ecel1, Ect2, Edem1, Edn2, Eef1a2, Efnb2, Eftud2, Egr2, Ehbp1l1, Ehd1, Eif1ad, Eif2ak3, Eif2d, Eif2s1, Eif3c,
Eif3d, Eif3k, Eif4a2, Eif4e2, Eif4g3, Elavl1, Elavl3, Elfn1, Elmo2, Emid1, Emilin2, Emilin3, Emp1, Eno1, Enpp4, Entpd3, Hlf, Epc1, Epha4, Ephb3, Ephx1, Epn1, Epor, Ercc4, Erlin1,
Esco1, Etf1, Etnk1, Ets1, Etv5, Exosc10, Exosc9, Extl1, Ezh1, F10, F3, Fads6, Fam133b, Fam149a, Fam162a, Fam167b, Fam184b, Fam186b, Fam193a, Fam43a, Fam43b, Fam47e, Fancc, Fancd2, Fancg,
Fank1, Fat1, Fbl, Fbln1, Fbln7, Fbxl16, Fbxl2, Fbxl6, Fbxo21, Fbxo3, Fbxo36, Fbxo41, Fbxo42, Fbxo45, Fcrl1, Fgf20, Fgf7, Fgfr1, Fgfr1op2, Fgl2, Fhod3, Fibp, Fkbp2, Flad1, Fli1,
Flt1, Flywch2, Fmnl1, Fn3krp, Fndc3b, Fndc4, Fnta, Folr1, Fos, Fosl1, Foxa3, Foxj1, Foxk1, Foxn2, Foxo1, Fras1, Frat1, Frem2, Frk, Frmd6, Frs2, Fscn2, Fxr2, Fyn, Fzd2,
G0s2, Gaa, Gabarap, Gabarapl2, Gabpa, Gal3st3, Gal3st4, Galk1, Galntl5, Galp, Gap43, Gar1, Gas6, Gata5, Gata6, Gatad1, Gc, Gbe1, Gbx1, Gcnt2, Gde1, Gdi2, Get4, Gfod1, Gfral,
Ghitm, Gimap4, Gimap5, Gipr, Gja8, Gje1, Gkap1, Glce, Gle1, Glipr1l2, Glipr2, Glra1, Gmcl1, Gmip, Gnai2, Gnal, Gnat1, Gng11, Gng2, Gngt2, Gnl2, Gnpda1, Golga7, Got1, Gp1ba,
Gp2, Gpat2, Gpatch3, Gpd1l, Gpr137, Gpr139, Gpr62, Gpr63, Gpr68, Gprc5a, Gprc5d, Gpx6, Gramd1b, Gramd1c, Grik4, Grin1, Grina, Grm1, Grn, Gse1, Gsk3b, Gsta2, Gstm5, Gstp1, Gtf2b,
Gtf3a, Gtpbp4, Gtpbp8, Gtse1, Gtsf1, Guca1b, Haghl, Hand1, Hand2, Hax1, Hbegf, Hcn1, Hdac5, Hdac7, Hecw1, Hes1, Hexim2, Hey1, Hgfac, Hgsnat, Hibadh, Hif1an, Higd1a, Higd2a, Hinfp,
Hip1r, Hipk4, Hira, Hlcs, Hmgcr, Hmgxb3, Hmgxb4, Hmx1, Hnrnpab, Hnrnph3, Hnrnpm, Hnrnpul2, Hook3, Hpdl, Hps6, Hs3st2, Hs3st6, Hsdl2, Hsp90b1, Hspg2, Htr7, Htra1, Hunk, Ica1l, Ido1,
Iffo1, Ifnar1, Ifngr2, Igf2bp2, Igfals, Ighmbp2, Igsf9b, Ikzf4, Il17c, Il1b, Il1r1, Il31, Il31ra, Il4, Ilf3, Impdh1, Impdh2, Incenp, Ing1, Inha, Ino80, Ino80b, Inpp4a, Inpp4b, Inpp5j,
Ints5, Ipp, Iqgap3, Irgq, Irs2, Itfg1, Itga11, Itgb3, Itgb5, Itih2, Jazf1, Josd1, Jun, Kazald1, Kcna5, Kcnb1, Kcng1, Kcnj12, Kcnj4, Kcnk3, Kcnmb1, Kcnq2, Kcns1, Kcnu1, Kcp,
Kctd11, Kctd17, Kctd18, Kctd20, Kctd5, Kdelr3, Kdm2a, Kdm3b, Khk, Kif3a, Kif5b, Kif6, Kifap3, Kit, Klc4, Klhdc4, Klhl18, Klhl22, Klhl6, Kpna1, Kri1, Krt17, Krt222, Krt24, Krt28,
Krt39, Krt5, Krt7, Krt79, Krtap1-5, Krtap12-1, Ksr2, Ktn1, L2hgdh, Lag3, Lage3, Lap3, Larp4, Larp4b, Lasp1, Lbx2, Lck, Lcmt1, Lcn2, Lctl, Lect2, Lefty2, Lemd1, Lemd2, Lenep,
Leng1, Leo1, Lgals2, Lifr, Limk1, Lingo1, Lingo3, Litaf, Lmbrd2, Lpcat1, Lrch3, Lrrn4, Lrfn1, Lrp5, Lrrc20, Lrrc23, Lrrc32, Lrrc58, Lrrc8b, Lrrk1, Lrrn4cl, Lsg1, Lsm2, Lsm6, Luzp1,
Ly6g5c, Ly86, Lypd5, Lyrm1, Lztr1, Mab21l2, Mad2l1bp, Magea1, Mal, Man1c1, Mansc1, Map2k7, Map3k11, Map3k14, Map3k3, Map3k6, Map4k1, Map4k2, Mapda, Mapk1, Mapk9, Mapkapk2, Marcksl1, Mark1, Mark2,
Mark3, Mat2a, Matn2, Mbl2, Mboat7, Mcm5, Mcrs1, Mdc1, Mdm2, Med1, Med15, Med24, Mef2b, Metrn, Mex3a, Mex3d, Mff, Mfsd6, Mgp, Micall1, Micall2, Mif4gd, Miox, Mknk2, Mkx,
Mllt1, Mmp2, Mmp25, Mocs1, Morc3, Morn3, Pfn2, Mphosph6, Mpp2, Mpp3, Mpv17, Mreg, Mrm1, Mrpl12, Mrpl13, Mrpl15, Mrpl17, Mrpl20, Mrpl22, Mrpl39, Mrpl43, Mrpl44, Mrpl51, Mrps10, Mrps17,
Mrps18a, Mrps28, Msra, Mst1, Msx1, Mtf1, Mthfd2, Mtnr1a, Mtx2, Mus81, Mxd1, Myadm, Mycbp, Myh4, Myl3, Mylk, Mylk3, Myo1b, Myo1g, Myom3, Mypn, Myt1, N4bp2, Naa15, Naa25,
Nae1, Nap1l1, Nat8l, Nbr1, Ncald, Nde1, Ndfip1, Drg1, Ndufa11, Ndufa6, Ndufb2, Ndufs6, Ndufs7, Ndufv1, Nefh, Neil1, Nek9, Net1, Neurog1, Nf1, Nfkbiz, Ngdn, Nhej1, Nhsl2, Nif3l1,
Ninj2, Nit2, Nkx2-2, Nkx2-3, Nkx3-1, Nkx6-3, Nlk, Nmral1, Nnat, Nop16, Notum, Nova2, Noxa1, Npas1, Npas4, Npdc1, Cnp, Npr1, Nptn, Npy5r, Tec, Nrip1, Nsun3, Nt5m, Ntm,
Nufip2, Nup160, Nup85, Nyx, Oaz2, Oca2, Olah, Olig2, Omd, Opa3, Optc, Osbpl10, Osbpl8, Osgin2, Osm, Otop3, P2rx2, P4hb, Pacs1, Pacsin3, Paf1, Pak2, Pak6, Pank2, Panx2,
Pard6g, Park7, Parn, Parp1, Parp10, Patz1, Pax3, Paxip1, Pbxip1, Pcbp1, Pcdh1, Pcdha12, Pcdhga1, Pcdhga12, Pcdhga3, Pcdhga5, Pcdhgb2, Pcdhgb4, Pcdhgc3, Pcgf1, Pcid2, Pck1, Pcmtd2, Pcnp, Pcolce2,
Pcyt1a, Pdcd1lg2, Pdcd2l, Pde4a, Pde6g, Pdgfc, Pdia5, Pef1, Pemt, Pfn3, Pgam1, Pgam2, Pglyrp1, Phf12, Phf2, Phf7, Phldb2, Phospho1, Phyhd1, Pi16, Pick1, Pigo, Pik3cd, Pik3r6, Pilra,
Pin1, Pip4k2a, Pip5k1c, Pitpnb, Pitrm1, Pkd1l2, Pkn3, Pknox1, Pla2g2e, Pla2g4d, Plagl1, Plagl2, Plaur, Pld1, Plekhf2, Plekhg2, Plekhj1, Plekhn1, Plin5, Plscr3, Plxnc1, Pmp2, Pms1, Pnma1, Pnpla6,
Pole4, Polm, Polr1c, Polr2g, Polr2h, Pom121, Pomgnt1, Pou4f2, Pou5f2, Ppib, Ppil1, Ppm1g, Ppp1r13b, Ppp1r1a, Ppp1r1c, Ppp1r2, Ppp1r3e, Ppy, Prdm11, Prdm16, Prdx3, Prepl, Prg2, Prickle2, Prima1,
Prkab1, Prkag1, Prkcd, Prkdc, Prkx, Prm1, Prmt7, Prom2, Pros1, Prox1, Prpf18, Prpf3, Prr15l, Prrx2, Prss37, Prss38, Prss48, Prtg, Prune2, Psd, Psmd1, Psme3, Psmg4, Psors1c2, Ptgis,
Ptgs1, Pth1r, Ptk2, Ptms, Ptp4a2, Ptpra, Ptprn, Puf60, Pyy, Qprt, Rab10, Rab18, Rab1b, Rab31, Rab3d, Rab3gap2, Rab44, Rabac1, Rabep1, Rabepk, Rabl3, Rac3, Rad50, Raly, Ranbp6,
Rasa3, Rasgef1c, Rasgrf2, Rasgrp2, Rasl10a, Rasl11a, Raver1, Rbbp8, Rbck1, Rbl1, Rbm15b, Rbm3, Rbm39, Rbm44, Rbm6, Rbms2, Rcan1, Rcor2, Rdm1, Recql4, Reg4, Rel, Rela, Rem2, Retsat,
Rev1, Rev3l, Rfc4, Rffl, Rftn1, Rfx4, Rgl3, Rgp1, Rheb, Ric8b, Rilpl2, Rimbp3, Rims4, Ripk3, Rnf103, Rnf112, Rnf123, Rnf135, Rnf14, Rnf144a, Rnf144b, Rnf151, Rnf19a, Rnf6, Rnf8,
Robo3, Rock1, Ror2, Rpl13, Rpl27, Rpl31, Rpl32, Rpl3l, Rprd1b, Rps19bp1, Rps26, Rps7, Rrn3, Rsl1d1, Rspo1, Rtn2, Rufy1, Runx1, Runx3, Rwdd2a, Rxfp1, Sack1d, Sack1g, Sack1h, Samsn1,
Sart1, Sbk2, Scamp2, Scfd1, Scly, Scml2, Scpep1, Scpppq1, Scrt1, Scyl3, Sdc1, Sdf2l1, Sdhb, Sec11c, Sec13, Sec14l4, Sec61a1, Sec63, Sema3f, Sema6b, Senp2, Senp5, Sepsecs, Serinc3, Serpinf1,
Sertad1, Wbp4, Sf3a2, Sf3b1, Sf3b2, Sfmbt1, Sfrp1, Sgcd, Sgk1, Sgsm3, Sh2d2a, Sh3d19, Sh3pxd2a, Shisa5, Shisa7, Sin3a, Sipa1, Sirt7, Sit1, Ski, Skil, Slc10a2, Slc11a1, Slc12a4, Slc12a9,
Slc16a1, Slc17a1, Slc18a1, Slc1a3, Slc1a4, Slc22a13, Slc22a14, Slc22a5, Slc24a2, Slc25a1, Slc25a10, Slc25a19, Slc25a20, Slc25a28, Slc25a30, Slc25a32, Slc25a39, Slc2a10, Slc2a4, Slc30a7, Slc35e1, Slc38a3, Slc39a1, Slc39a11, Slc39a3,
Slc44a4, Slc46a2, Slc4a1, Slc5a3, Slc6a13, Slc6a2, Slc6a7, Slc9a1, Slfn5, Slit2, Smad3, Smad5, Smagp, Smc3, Smg5, Smpd4, Smu1, Smurf2, Smyd3, Snn, Snrk, Snrpd1, Snx11, Soat2, Socs1,
Socs3, Sohlh1, Son, Sorbs2, Sort1, Sox12, Sp1, Spag5, Spata2, Spata20, Spats2, Spink13, Spink7, Spocd1, Spred3, Spsb2, Srcin1, Srebf1, Srgap2, Srp68, Srp72, Srrt, Ssr1, St3gal5, St6gal1,
St8sia1, St8sia3, Stag1, Stap2, Stat5a, Stbd1, Stk11ip, Stk16, Stk17b, Stk24, Stra8, Stx18, Stxbp2, Styxl1, Sulf2, Susd2, Syde2, Sync, Syt1, Syt4, Syvn1, Tada2a, Tada3, Taf1c, Taf2,
Taf5, Taf7, Tarbp2, Tas1r3, Tbc1d16, Tbc1d21, Tbc1d9b, Tbrg4, Tbx21, Tbx3, Tcf15, Tcf25, Tead1, Tecta, Tectb, Tekt3, Polk, Tex12, Tex2, Tff1, Tfg, Tfrc, Tg, Tgm2, Thap7,
Thumpd1, Tial1, Tiam1, Tifab, Timeless, Timm10, Timm44, Tjp3, Tktl2, Tlcd2, Tle6, Tlk1, Tm4sf19, Tm4sf20, Tmbim6, Tmc4, Tmcc3, Tmed2, Tmed9, Tmem106a, Tmem108, Tmem115, Tmem120b, Tmem123, Tmem170b,
Tmem18, Tmem184b, Tmem191, Tmem198, Tmem205, Tmem218, Tmem25, Tmem39b, Tmem50a, Tmem92, Tmie, Tmigd1, Tmprss11d, Tnfaip2, Tnfrsf8, Tnfsf15, Tnk1, Tnk2, Tnrc6b, Tomm20l, Top3b, Tpx2, Tra2a, Tra2b, Traf4,
Trafd1, Trak1, Trappc5, Treh, Trerf1, Trim15, Trim16, Trim29, Trim36, Trpc4ap, Trpc6, Trpv1, Tsc22d1, Tspo, Tspyl4, Ttbk1, Ttc23l, Ttc24, Ttc38, Ttc8, Ttc9b, Ttf1, Ttll12, Ttll6, Ttll9,
Tuba1b, Tuba4a, Tug1, Txndc11, Txndc16, Txnrd2, Ubac1, Ubap2l, Ubb, Ube2f, Ube2g1, Ube2l3, Ube2l6, Ube3c, Ube4a, Ubl7, Ubn2, Ubxn1, Ubxn8, Ucp3, Uhmk1, Unc5d, Upf3a, Usp14, Usp16,
Usp18, Usp25, Usp4, Usp44, Uts2, Vamp1, Vamp2, Vapa, Vcl, Vps13b, Vps18, Vps25, Vps33a, Vps37b, Vps4a, Vsig2, Vstm2l, Vti1b, Vwa1, Vwf, Wac, Wasl, Wbp2nl, Wdr37, Wdr5b,
Wdr7, Wdr73, Wfdc1, Wfdc11, Wif1, Wipf2, Wipi1, Wnk2, Wnt10b, Wscd2, Xrn1, Yap1, Ybx1, Yipf1, Yipf6, Zbp1, Zbtb4, Zbtb40, Zbtb7a, Zbtb8b, Zc3h12a, Zc3h12c, Zc3h15, Zc3h18, Zc3h4,
Zc3h7a, Zdhhc12, Zdhhc21, Zfp3, Zfpm2, Zfyve16, Zfyve9, Zhx1, Zkscan2, Zkscan3, Zmym6, Zmynd11, Zmynd8, Znhit2, Zp3, Zranb1, Zscan12, Zswim7, Zwilch, Zyg11a

Gene list: FLI1 26923725 Chip-Seq HEMOGENIC-ENDOTHELIUM Mouse
Study: PMID:26923725
